SW626
Homo sapiens, Enrichr library DepMap WG CRISPR Screens Sanger CellLines 2019

Set type: genes whose CRISPR knockout reduces the fitness of a cancer cell line
Resource: https://depmap.org/

Genes (514):
KIF20A, MYH9, TRMT10C, ILK, JUND, COQ4, NCOA4, LCE5A, ASCC3, MCMBP, EAPP, KTI12, GZMA, LGALS9C, CEP162, PRKCI, MRPL44, VPS37A, UQCR10, NUMA1, ZNF404, WDR55, NARS2, EP400, ZNF587,
RBM15, NDUFB4, KRT86, LIN7C, TLN1, ARPC2, NOL11, NOP2, MED26, CAD, F8A3, ORC3, KIF14, MED12, VPS53, ACTR8, MAPK1, FOSL1, ANKMY2, MRPL24, DDX51, CABIN1, DNAAF10, DPAGT1, MIS18A,
TRIM49, PDCD2, ALG10B, KRAS, METTL3, GET3, AARS2, PPAT, USP1, KMT2E, H2AC25, PPP1R15B, FBLIM1, MRPL46, KDM8, HSPD1, IPO9, TPRKB, PTPA, CHCHD3, GYPE, GTF3C4, PTK2, ATP5F1B, CTU1,
ARID2, BCAR1, UVRAG, MSTO1, GTF3C5, CDK2, PARD3, PSMC5, NDUFB7, TIMM23, ASH2L, NAA25, NHLRC2, NOC4L, MCPH1, NDUFA8, TRIP13, SDHB, RAB10, MBD2, TBC1D10C, DDX28, EXOC2, ALDOC, PRAMEF1,
E4F1, NDUFS1, CD46, FNTB, NDUFA11, PELO, TRPM7, IRF2BP2, FASN, IGF1R, DCUN1D1, UBE2S, TEAD1, ANKHD1, MRPS28, CYCS, NDOR1, NSUN4, BLTP1, EIF4ENIF1, NELFE, USP8, ELP2, EXOC5, ZNF44,
SDHD, E2F1, MAEA, PDS5B, URM1, NDUFS5, RNF40, MRPL38, ARHGEF7, CDK12, ATP5MGL, PDCL, MRPL43, BTAF1, GEMIN2, PPIE, VPS13D, TAF8, BPTF, ERGIC2, USP36, CRIPTO, TFAM, TELO2, GFM1,
SSX5, CHD4, MRPL27, MRPL4, RAD9A, RAB1A, TCF7L2, RAB6A, CDK4, COX11, ADCK2, HMGCLL1, ZBTB20, BRPF1, LIMS4, PPP2CA, PALS1, COG1, PA2G4, SRP72, CTDSPL, EAF1, INHBE, ACTB, TIPARP,
PFDN5, AGAP6, KRTAP4-6, PITRM1, ID2, DLST, TRIR, C12orf75, WDR46, PKN2, MAGED4, HUS1, TMEM258, H2AC18, NXF2, EXOSC1, NUDCD3, PRAC1, RFC1, ST3GAL1, ARF6, KRT83, YEATS4, EXOC1, DROSHA,
EXOC8, HIRA, KRTAP9-6, THAP12, DIS3, BRD1, NFYA, MESD, WAPL, IDH3A, SRC, RNF168, TRAPPC13, TLK2, NOLC1, ATP5PD, NACC1, TFB2M, RSPH10B2, YY1, UTP3, PCDH11Y, SNRPC, H2AB1, ZNF382,
CEP85, WNK1, TP53BP2, NDUFS7, CCNYL1, ACO2, ZNF236, MARK2, ITGB5, CNOT9, MRPS12, SCAP, MRPL9, STIL, MRPL10, MRPL53, NSMCE3, FAM25A, ZRSR2, H3C15, ZMAT5, NELFA, SFSWAP, MICOS10, MAP3K1,
NACA, SUGT1, SEC31A, TOR1AIP2, DNAJC11, PABIR1, MRPS18A, CYB5R4, PFN1, DRD5, INO80B, ATP5PO, FUBP1, CENPT, ZFP36L2, MTA2, HEXIM1, WNT6, ANXA8L1, EEF1AKMT2, VRK1, CCZ1B, GEN1, EFR3A, MRPL47,
LAGE3, GATB, CTAGE9, NOTCH2NLA, KANSL1, TAF2, LSM10, MRPL23, UBE2N, ATP5PB, HNRNPM, SYNCRIP, CCDC144NL, ATAD5, NDUFC2, ZBTB7A, PRP4K, CKS2, PAK2, SEC61B, ZNF501, MRPL37, H2BC18, CTAG1B, ERI1,
FAF2, TMEM242, MRGBP, REV3L, HNRNPA2B1, PARD6B, ANKRD11, NDUFB1, FH, RILP, SNAP23, EIF4G1, TIGD4, RPRD1B, ETNK1, POU5F1, GTF2H2, NDUFS2, TAFAZZIN, ING3, HSCB, CTNNB1, OXA1L, CELSR2, H2BC5,
HRK, PDSS1, LEMD2, COXFA4, MMS19, OIP5, PGAM1, RGPD2, AMY1B, PTMS, MPDU1, ITGAV, MATR3, RNF114, GTF2IRD2, TBCC, RNASEK, MRPL57, FAM120A2P, ACTR3, THG1L, CSDE1, SMG7, CERS2, ACIN1,
SLC39A10, KRTAP10-9, KAT5, DOCK5, KAT2A, MYO15A, PRAMEF22, TAX1BP3, GFPT1, TUBE1, DNMT1, NDE1, GTF3C3, SACK1D, PTBP1, TCERG1, MRPS16, RPAIN, YPEL5, ODF1, SEC63, FECH, TARS2, MRPL17, RPL10,
COQ2, GAR1, SRP14, RUMY4, INS, CHORDC1, DEFB129, MRPS2, ACTR3C, MRPL19, TEDC1, SGF29, LIMS1, MBTPS1, SART1, DPM3, NDUFS8, RSU1, NASP, MYL12A, NUDT11, DYNLL1, MARS2, TAP1, TUFM,
UTP23, CFAP20, ACLY, MRPL39, H2AC20, ALG10, MAP2K7, FCGR1A, EIF1AY, PDS5A, ANLN, PRB1, COG3, DHX33, UBA6, LCE2B, CTU2, PNISR, CCAR1, SRPRB, CCNL1, SRSF6, PAICS, HNF1B, RPN1,
MRPL55, DLAT, PPP4R2, ACACA, ZNF730, UQCRQ, PSG5, YARS2, ELK1, ORC5, ELP5, FAM91A1, PNMA6A, TIMM29, OSBP, HSP90B1, UQCRH, RLIM, NDUFAB1, WAC, WDR7, EXOC7, KRTAP5-3, INTS12, JUN,
DMRTC1, XCL1, FERMT1, MOB4, BUD13, PAXBP1, TBP, DPY30, KRTAP4-8, AIRIM, TBL1XR1, HUWE1, CMC2, SNRNP48, UPK3BL1, EIF4B, RAPGEF1, DDX3X, LGALS9, PCDHA8, CXCL2, ZC3H13, PPAN-P2RY11, MRPL41, RAF1,
YAP1, TUBB4B, RHOA, NFYB, TBCE, SCGB1C1, CLASRP, COX6B1, SOD2, NCKAP1, TEFM, POLR3D, TIMM22, ATP5F1C, UROD, METAP2, ZFR, SLC25A38, KRTAP9-2, ZNF479, PIK3C3, GNB2, KCNJ9, ALG13, MPI,
PFDN1, PPP2R2A, ANKHD1-EIF4EBP3, SASS6, IDI1, DEFB114, ISCA2, NXT1, AMD1, POLR2M, VCX2, TOMM70, MIS18BP1, CYP2C9
